Organism: Mus musculus (genes given as human orthologs)
Source: Harmonizome dataset MPO Gene-Phenotype Associations
Set type: phenotype
Association: gene-phenotype associations from phenotyping studies of knockout mice
Measurement: association by various assays depending on phenotype

Genes (352):
ABCD1, ABI2, ABL1, ACT, ADAM17, AFF1, AGAP1, AGL, AGPS, AHCYL1, AIRE, ALDH1A3, ALDH3A2, ALKBH1, ANK2, ANKRD12, AP3B1, APAF1, APOE, ARHGEF4, ARSB, ARVCF, ATF4, ATRAID, B9D1,
BCAR3, BFSP1, BFSP2, BIN3, BMAL1, BMP4, BMP7, BNC1, BRAF, BRD1, BRD4, BUB1B, C1orf198, CAMP, CASP3, CASP6, CASR, CCN3, CCR5, CD28, CD36, CDC14B, CDH23, CDKN1C, CDKN2A,
CEBPE, CEP41, CHRM3, CHRNA3, CHRNA9, CHST6, CHUK, CISD2, CITED2, CLK1, COL2A1, COL4A1, COL4A2, COL4A3, COL4A5, COL5A2, COL8A1, COL8A2, CPAP, CPOX, CRIM1, CRYAA, CRYAB, CRYBA1, CRYBA2,
CRYBB2, CRYGA, CRYGB, CRYGC, CRYGD, CRYGS, CSK, CSTB, CTNNB1, CTNS, CTSV, CXCR2, CYB561, CYP1B1, DCT, DCTN5, DKK2, DLG1, DMD, DNASE2B, DOCK5, DPP9, DPT, DSC1, DSG1,
DSG3, DST, DSTN, DTNBP1, DYNLL1, EDA, EDAR, EDARADD, EGFR, EGLN3, EGR1, EHD1, ELK4, EMID1, EPHA2, ERCC2, FABP3, FAS, FAT1, FBXO47, FES, FGF10, FGF11, FGF9, FH,
FHL1, FIGN, FKRP, FLNA, FLT1, FMOD, FOXC1, FOXC2, FOXE3, FOXF2, FOXN1, FOXP3, FREM1, GALNS, GAS1, GGT1, GJA1, GJA8, GJE1, GLCE, GLI3, GLRX, GMNN, GNPAT, GPNMB,
GPR143, GPR161, GPX1, GRHL3, GRIP1, GSK3A, GSTA3, GUCY1A1, HESX1, HHAT, HIP1, HPS1, HPS3, HS2ST1, HSD17B4, HSF4, IFNAR1, IFNG, IGF2, IL6ST, INHBB, ITGB2, ITGB4, JAG1, JMJD1C,
KAT14, KDM4C, KDM8, KERA, KLHDC2, KLHL20, KLKB1, KRT12, KRT14, KRT4, LGR4, LHFPL2, LHX2, LIM2, LIMK2, LMX1B, LRIG1, LUM, LYST, MAB21L1, MAB21L2, MAF, MAN2B1, MAP3K1, MAPT,
MBNL1, MCPH1, MED1, MEIS1, MIP, MITF, MPI, MSX2, MUC5AC, MYBBP1A, MYCN, MYH9, MYO10, MYSM1, NAT1, NCAPH, NCOA6, NDRG1, NDST1, NDUFS4, NECTIN1, NECTIN3, NFKBIZ, NHS, NID1,
NKIRAS2, NMNAT1, NOTCH1, NPC1, NR1D2, NRCAM, NRG1, NRTN, NSDHL, NSUN2, NTRK1, NUBP1, NXN, OAT, OGN, OTX1, OTX2, PARL, PATL2, PAX6, PCBD1, PDC, PEX3, PEX7, PGF,
PHOX2B, PIK3C3, PITX2, PITX3, PKNOX1, PLG, PLTP, POU2F1, POU4F2, PPP1R13L, PRDM4, PRDX6, PRMT3, PROX1, PRSS56, PSAP, PTPN2, PXDN, PYGO2, RAB23, RAB29, RAB38, RAD23B, RARB, RAX,
RB1, RDH10, RETREG3, RGN, ROCK2, RPE65, RPL24, RUFY2, RXRA, RYBP, SELENOF, SERF1A, SERPINC1, SETMAR, SFRP1, SFRP2, SFTPC, SGSH, SH3PXD2B, SIRT1, SIRT6, SIX5, SLC20A2, SLC24A5, SLC30A4,
SLC39A13, SLC4A11, SLC4A4, SLX4, SMAD2, SMOC1, SNAI2, SNIP1, SOCS1, SORD, SOX1, SPARC, SPNS2, SRC, SREBF2, STAT1, SYNE1, TBC1D20, TBC1D32, TCF7, TCF7L1, TDRD7, TFAP2A, TGFA, TGFB1,
TGFB2, THBS1, TMC1, TMC8, TOM1L2, TP63, TP73, TREX1, TRIM45, TRPC3, TRPC4AP, TYR, TYRP1, UCP1, USP42, VAV2, VEGFB, VPS33A, VSX2, XBP1, XPA, ZEB1, ZFP36, ZIC3, ZNF175,
ZNF182, ZNRF3

Gene set: abnormal anterior eye segment morphology
any structural anomaly of any of the parts of the eye that lie in front of, or ventral to, the lens (inclusive) (Mammalian Phenotype Ontology, MP_0005193)
Link: http://www.informatics.jax.org/searches/Phat.cgi?id=MP:0005193
